Organism: Homo sapiens
Source: miEAA, miRWalk GO mature

microRNAs (32):
- hsa-miR-193b-3p
- hsa-miR-155-5p
- hsa-miR-92a-3p
- hsa-miR-24-2-5p
- hsa-miR-1-3p
- hsa-miR-30c-5p
- hsa-let-7b-5p
- hsa-miR-130b-3p
- hsa-miR-877-3p
- hsa-miR-26b-5p
- hsa-miR-335-5p
- hsa-miR-18a-5p
- hsa-miR-215-5p
- hsa-miR-505-3p
- hsa-miR-33a-5p
- hsa-miR-484
- hsa-miR-331-3p
- hsa-miR-30a-5p
- hsa-miR-21-5p
- hsa-miR-17-3p
- hsa-let-7a-5p
- hsa-miR-124-3p
- hsa-miR-101-3p
- hsa-miR-744-5p
- hsa-miR-421
- hsa-miR-320a-3p
- hsa-miR-192-5p
- hsa-miR-130a-3p
- hsa-miR-148b-3p
- hsa-miR-330-3p
- hsa-miR-375-3p
- hsa-miR-132-3p

microRNA set: GO0045921 positive regulation of exocytosis
